extracellular matrix
Sus scrofa, Gene Ontology annotations

A structure lying external to one or more cells, which provides structural support, biochemical or biomechanical cues for cells or tissues.

Identifier: GO:0031012
Synonyms: proteinaceous extracellular matrix
Parent terms: is a external encapsulating structure
Child terms with annotated genes: basement membrane (73); interstitial matrix (80); network-forming collagen trimer (7); specialized extracellular matrix (18); basement membrane/interstitial matrix interface (4)
Aspect: cellular component
Evidence codes: HDA high-throughput direct assay; IBA biological aspect of ancestor; IEA electronic annotation; ISS sequence or structural similarity; TAS traceable author statement

Genes annotated directly (36):
- ADAM11 (ADAM metallopeptidase domain 11): colocalizes with, HDA (part of heart left ventricle) PMID:22261194
- ANXA2 (annexin A2): colocalizes with, HDA (part of heart left ventricle) PMID:22261194
- APOE (apolipoprotein E): located in, IEA; ISS
- BGN (biglycan): located in, IEA | colocalizes with, HDA (part of heart left ventricle) PMID:22261194
- CHADL (chondroadherin like): colocalizes with, HDA (part of heart left ventricle) PMID:22261194 | is active in, IBA
- CLEC3B (C-type lectin domain family 3 member B): colocalizes with, HDA (part of heart left ventricle) PMID:22261194
- COL15A1 (collagen type XV alpha 1 chain): colocalizes with, HDA (part of heart left ventricle) PMID:22261194
- COL4A2 (collagen type IV alpha 2 chain): colocalizes with, HDA (part of heart left ventricle) PMID:22261194 | is active in, IBA | located in, IEA
- COL6A5 (collagen type VI alpha 5 chain): colocalizes with, HDA (part of heart left ventricle) PMID:22261194 | is active in, IBA
- COL7A1 (collagen type VII alpha 1 chain): colocalizes with, HDA (part of heart left ventricle) PMID:22261194 | located in, IEA
- DCN (decorin): colocalizes with, HDA (part of heart left ventricle) PMID:22261194
- DMBT1 (deleted in malignant brain tumors 1): located in, ISS
- DPT (dermatopontin): colocalizes with, HDA (part of heart left ventricle) PMID:22261194
- EMILIN3 (elastin microfibril interfacer 3): colocalizes with, HDA (part of heart left ventricle) PMID:22261194 | is active in, IBA
- EPYC (epiphycan): is active in, IBA; IEA
- FBLN2 (fibulin 2): colocalizes with, HDA (part of heart left ventricle) PMID:22261194 | is active in, IBA
- FBN1 (fibrillin 1): located in, IEA | is active in, IBA
- FN1 (fibronectin 1): colocalizes with, HDA (part of heart left ventricle) PMID:22261194 | located in, IEA
- FRAS1 (Fraser extracellular matrix complex subunit 1): colocalizes with, HDA (part of heart left ventricle) PMID:22261194 | is active in, IBA | located in, TAS PMID:36399478
- LAMA4 (laminin subunit alpha 4): colocalizes with, HDA (part of heart left ventricle) PMID:22261194
- LGALS1 (galectin 1): colocalizes with, HDA (part of heart left ventricle) PMID:22261194
- LUM (lumican): colocalizes with, HDA (part of heart left ventricle) PMID:22261194 | located in, IEA
- MMP2 (matrix metallopeptidase 2): is active in, IEA | located in, IEA
- MMP9 (matrix metallopeptidase 9): is active in, IEA | located in, IEA
- PRELP (proline and arginine rich end leucine rich repeat protein): colocalizes with, HDA (part of heart left ventricle) PMID:22261194
- SPON1 (spondin 1): is active in, IBA | located in, HDA (part of heart left ventricle) PMID:22261194; HDA PMID:36399478; TAS PMID:36399478; IEA
- TGFB1 (transforming growth factor beta 1): located in, ISS; IEA
- TGFB2 (transforming growth factor beta 2): located in, ISS
- TGFB3 (transforming growth factor beta 3): located in, ISS; IEA
- TGFBI (transforming growth factor beta induced): is active in, IBA | located in, IEA | colocalizes with, HDA (part of heart left ventricle) PMID:22261194
- THBS1 (thrombospondin 1): colocalizes with, HDA (part of heart left ventricle) PMID:22261194 | is active in, IBA | located in, IEA
- TNC (tenascin C): located in, IEA | colocalizes with, HDA (part of heart left ventricle) PMID:22261194
- VTN (vitronectin): is active in, IBA | located in, IEA | colocalizes with, HDA (part of heart left ventricle) PMID:22261194
- VWF (von Willebrand factor): is active in, IBA | located in, IEA; ISS
- ZP2 (zona pellucida glycoprotein 2): located in, IEA; ISS
- ZP3 (zona pellucida glycoprotein 3): located in, IEA; ISS

Genes annotated directly: is active in, IBA (93):
- A0A4X1TT69
- A0A8W4FEE8
- A0A8W4FLY0
- ADAMTS10 (ADAM metallopeptidase with thrombospondin type 1 motif 10)
- ADAMTS13 (ADAM metallopeptidase with thrombospondin type 1 motif 13)
- ADAMTS14 (ADAM metallopeptidase with thrombospondin type 1 motif 14)
- ADAMTS18 (ADAM metallopeptidase with thrombospondin type 1 motif 18)
- ADAMTS19 (ADAM metallopeptidase with thrombospondin type 1 motif 19)
- ADAMTS20 (ADAM metallopeptidase with thrombospondin type 1 motif 20)
- ADAMTS3 (ADAM metallopeptidase with thrombospondin type 1 motif 3)
- ADAMTS4 (ADAM metallopeptidase with thrombospondin type 1 motif 4)
- ADAMTS6 (ADAM metallopeptidase with thrombospondin type 1 motif 6)
- ADAMTSL3 (ADAMTS like 3)
- AHSG (alpha 2-HS glycoprotein)
- ANGPT1 (angiopoietin 1)
- ANGPT2 (angiopoietin 2)
- ANGPT4 (angiopoietin 4)
- ANGPTL1 (angiopoietin like 1)
- ANGPTL3 (angiopoietin like 3)
- ANGPTL4 (angiopoietin like 4)
- ANGPTL5 (angiopoietin like 5)
- ANGPTL6 (angiopoietin like 6)
- CCBE1 (collagen and calcium binding EGF domains 1)
- CCN1 (cellular communication network factor 1)
- CCN3 (cellular communication network factor 3)
- CCN4 (cellular communication network factor 4)
- CCN5 (cellular communication network factor 5)
- CCN6 (cellular communication network factor 6)
- CD93 (CD93 molecule)
- COL10A1 (collagen type X alpha 1 chain)
- COL17A1 (collagen type XVII alpha 1 chain)
- COL18A1 (collagen type XVIII alpha 1 chain)
- COL19A1 (collagen type XIX alpha 1 chain)
- COL1A1 (collagen type I alpha 1 chain)
- COL1A2 (collagen type I alpha 2 chain)
- COL21A1 (collagen type XXI alpha 1 chain)
- COL23A1 (collagen type XXIII alpha 1 chain)
- COL27A1 (collagen type XXVII alpha 1 chain)
- COL28A1 (collagen type XXVIII alpha 1 chain)
- COL5A3 (collagen type V alpha 3 chain)
- COL6A1 (collagen type VI alpha 1 chain)
- COL8A2 (collagen type VIII alpha 2 chain)
- COL9A1 (collagen type IX alpha 1 chain)
- COL9A2 (collagen type IX alpha 2 chain)
- CRELD1 (cysteine rich with EGF like domains 1)
- EFEMP2 (EGF containing fibulin extracellular matrix protein 2)
- EMID1 (EMI domain containing 1)
- EMILIN2 (elastin microfibril interfacer 2)
- ENAM (enamelin)
- F1SE78
- F2 (coagulation factor II, thrombin)
- FBN2 (fibrillin 2)
- FBN3 (fibrillin 3)
- FCGBP (Fc gamma binding protein)
- FCN1 (ficolin (collagen/fibrinogen domain containing) 1)
- FCN2 (ficolin 2)
- FGG (fibrinogen gamma chain)
- FGL1 (fibrinogen like 1)
- FGL2 (fibrinogen like 2)
- FIBCD1 (fibrinogen C domain containing 1)
- FREM1 (FRAS1 related extracellular matrix 1)
- FREM2 (FRAS1 related extracellular matrix 2)
- FSTL3 (follistatin like 3)
- HPSE (heparanase)
- HTRA1 (HtrA serine peptidase 1)
- LOC102158609 (phosphoethanolamine/phosphocholine phosphatase)
- LOC110259164 (mucin-5B)
- LOC110261265 (metalloproteinase inhibitor 1-like)
- LOXL1 (lysyl oxidase like 1)
- LOXL2 (lysyl oxidase like 2)
- LOXL3 (lysyl oxidase like 3)
- LOXL4 (lysyl oxidase like 4)
- LTBP2 (latent transforming growth factor beta binding protein 2)
- MATN2 (matrilin 2)
- MATN4 (matrilin 4)
- MFAP4 (microfibril associated protein 4)
- MUC2 (mucin 2, oligomeric mucus/gel-forming)
- MUC5AC (mucin 5AC, oligomeric mucus/gel-forming)
- MUC6 (mucin 6, oligomeric mucus/gel-forming)
- NYX (nyctalopin)
- OTOGL (otogelin like)
- PHOSPHO1 (phosphoethanolamine/phosphocholine phosphatase 1)
- PLOD1 (procollagen-lysine,2-oxoglutarate 5-dioxygenase 1)
- PLOD2 (procollagen-lysine,2-oxoglutarate 5-dioxygenase 2)
- PLOD3 (procollagen-lysine,2-oxoglutarate 5-dioxygenase 3)
- SCARA3 (scavenger receptor class A member 3)
- SPOCK1 (SPARC (osteonectin), cwcv and kazal like domains proteoglycan 1)
- SSPO (SCO-spondin)
- THBS3 (thrombospondin 3)
- THBS4 (thrombospondin 4)
- TIMP3 (TIMP metallopeptidase inhibitor 3)
- TIMP4 (TIMP metallopeptidase inhibitor 4)
- ZAN (zonadhesin)

Genes annotated directly: located in, IEA (82):
- AGRN (agrin)
- AMTN (amelotin)
- ASPN (asporin)
- BCAN (brevican)
- CCDC80 (coiled-coil domain containing 80)
- CILP (cartilage intermediate layer protein)
- CLIC3 (chloride intracellular channel 3)
- COL26A1 (collagen type XXVI alpha 1 chain)
- COL6A3 (collagen type VI alpha 3 chain)
- CRISPLD2 (cysteine rich secretory protein LCCL domain containing 2)
- EGFL6 (EGF like domain multiple 6)
- EGFLAM (EGF like, fibronectin type III and laminin G domains)
- ELN (elastin)
- F3 (coagulation factor III, tissue factor)
- FBLN1 (fibulin 1)
- FGF1 (fibroblast growth factor 1)
- FMOD (fibromodulin)
- FRRS1 (ferric chelate reductase 1)
- GLG1 (golgi glycoprotein 1)
- GPC3 (glypican 3)
- GPC5 (glypican 5)
- HAPLN1 (hyaluronan and proteoglycan link protein 1)
- HAPLN2 (hyaluronan and proteoglycan link protein 2)
- HMCN1 (hemicentin 1)
- HMCN2 (hemicentin 2)
- IHH (Indian hedgehog signaling molecule)
- ITIH1 (inter-alpha-trypsin inhibitor heavy chain 1)
- KAZALD1 (Kazal type serine peptidase inhibitor domain 1)
- LAMA1 (laminin subunit alpha 1)
- LAMA5 (laminin subunit alpha 5)
- LOC396700 (tryptase)
- MFAP5 (microfibril associated protein 5)
- MMP1 (matrix metallopeptidase 1)
- MMP11 (matrix metallopeptidase 11)
- MMP12 (matrix metallopeptidase 12)
- MMP13 (matrix metallopeptidase 13)
- MMP14 (matrix metallopeptidase 14)
- MMP15 (matrix metallopeptidase 15)
- MMP16 (matrix metallopeptidase 16)
- MMP17 (matrix metallopeptidase 17)
- MMP19 (matrix metallopeptidase 19)
- MMP20 (matrix metallopeptidase 20)
- MMP23 (matrix metallopeptidase 23)
- MMP24 (matrix metallopeptidase 24)
- MMP25 (matrix metallopeptidase 25)
- MMP27 (matrix metallopeptidase 27)
- MMP28 (matrix metallopeptidase 28)
- MMP3 (matrix metallopeptidase 3)
- MMP7 (matrix metallopeptidase 7)
- MMP8 (matrix metallopeptidase 8)
- MMRN2 (multimerin 2)
- NDNF (neuron derived neurotrophic factor)
- NEPN (nephrocan)
- NID1 (nidogen 1)
- NID2 (nidogen 2)
- OLFML2A (olfactomedin like 2A)
- OLFML2B (olfactomedin like 2B)
- OMD (osteomodulin)
- PODNL1 (podocan like 1)
- PTX3 (pentraxin 3)
- PXDN (peroxidasin)
- RARRES2 (retinoic acid receptor responder 2)
- REELD1 (reeler domain containing 1)
- SERAC1 (serine active site containing 1)
- SERPINE1 (serpin family E member 1)
- SERPINE2 (serpin family E member 2)
- SFRP1 (secreted frizzled related protein 1)
- SHH (sonic hedgehog signaling molecule)
- SNED1 (sushi, nidogen and EGF like domains 1)
- TFIP11 (tuftelin interacting protein 11)
- TGM2 (transglutaminase 2)
- TNFRSF11B (TNF receptor superfamily member 11b)
- TNN (tenascin N)
- TNR (tenascin R)
- VIT (vitrin)
- WNT11 (Wnt family member 11)
- WNT2 (Wnt family member 2)
- WNT3 (Wnt family member 3)
- WNT5A (Wnt family member 5A)
- WNT5B (Wnt family member 5B)
- WNT6 (Wnt family member 6)
- WNT7A (Wnt family member 7A)

Genes annotated directly: is active in, IBA | located in, IEA (56):
TECTA, COCH, HPSE2, COL4A1, TNXB, COL4A3, ADAMTS8, ADAMTSL4, GPC1, ECM2, OC90, LTBP4, GPC6, EMILIN1, MGP, ADAMTS2, COL11A1, EFEMP1, COL4A5, THSD4, ADAMTSL2, GPC2, CCN2, ADAMTS1, LTBP1,
OTOG, SPON2, FBLN5, ADAMTS7, RELN, ADAMTS5, COMP, COL6A6, COL6A2, COL4A6, ADAMTS15, COL4A4, ADAMTSL5, GPC4, SSC5D, AMELX, ADAMTS9, MMRN1, PCSK6, SPARC, FBLN7, MATN1, UCMA, COL5A1, TIMP1,
DMP1, LOX, GFOD2, MATN3, POSTN, VWA1

Further genes annotated to more specific terms (56):
A0A8W4FCZ3, ACAN, ANG, COL12A1, COL14A1, COL16A1, COL20A1, COL22A1, COL24A1, COL9A3, DAG1, EFNA5, ENTPD1, ENTPD2, HAPLN3, HAPLN4, HSPG2, IMPG1, IMPG2, LAMA2, LAMA3, LAMB1, LAMB2, LAMB3, LAMB4,
LAMC1, LAMC2, LAMC3, LTBP3, MEGF11, MEGF9, MFAP1, MFAP2, NCAN, NELL1, NTN1, NTN3, NTN4, NTN5, OGN, OPTC, P3H2, PAPLN, PODN, RBP3, SMOC1, SMOC2, SPARCL1, SPOCK2, SPOCK3,
THBS2, TINAG, TSKU, VCAN, VWA2, ZP4
